nicotinamide mononucleotide transmembrane transporter activity
Candida albicans SC5314, Gene Ontology annotations

Enables the directed movement of nicotinamide mononucleotide into, out of or within a cell, or between cells. Nicotinamide mononucleotide is a ribonucleotide in which the nitrogenous base, nicotinamide, is in beta-n-glycosidic linkage with the c-1 position of d-ribose. It is a constituent of NAD and NADP.

Identifier: GO:0015663
Synonyms: nicotinamide ribonucleotide transmembrane transporter activity
Parent terms: is a nucleotide transmembrane transporter activity; is a carbohydrate derivative transmembrane transporter activity
Aspect: molecular function
Evidence codes: ISA sequence alignment

Genes annotated directly (1):
- TNA1 (Tna1p): enables, ISA PMID:17425674
